# procollagen-lysine 5-dioxygenase activity

Organism: Caenorhabditis elegans
Source: Gene Ontology annotations
Aspect: molecular function
Evidence codes: IBA biological aspect of ancestor; IEA electronic annotation; ISS sequence or structural similarity

Catalysis of the reaction: L-lysyl-[collagen] + 2-oxoglutarate + O2 = (5R)-5-hydroxy-L-lysyl-[collagen] + succinate + CO2.

Genes annotated directly (1):
- let-268 (Procollagen-lysine,2-oxoglutarate 5-dioxygenase): enables, IEA; ISS; IBA

Identifier: GO:0008475
Parent terms: is a 2-oxoglutarate-dependent dioxygenase activity; is a catalytic activity, acting on a protein
